GO term: response to denervation involved in regulation of muscle adaptation
Species: Bos taurus
Database: Gene Ontology annotations
Description: Any process that results in a change in state or activity of a cell or an organism (in terms of movement, secretion, enzyme production, gene expression, etc.) as a result of a denervation stimulus. This process occurs as part of the regulation of muscle adaptation.
Identifier: GO:0014894
Parent terms: is a response to muscle inactivity; part of regulation of muscle adaptation
Aspect: biological process
Evidence codes: IEA electronic annotation; ISS sequence or structural similarity

Genes annotated directly (3):
- ACTN3 (actinin alpha 3): involved in, IEA
- FBXO32 (F-box protein 32): involved in, ISS
- MYOG (myogenin): involved in, ISS; IEA
